# VEGF-activated neuropilin signaling pathway (GO:0038190)

Organism: Homo sapiens
Source: miEAA, GO Annotations indirect mature

microRNAs (133):
hsa-miR-1-3p, hsa-miR-1-5p, hsa-miR-101-3p, hsa-miR-101-5p, hsa-miR-106a-5p, hsa-miR-106b-5p, hsa-miR-107, hsa-miR-124-3p, hsa-miR-1252-3p, hsa-miR-125a-3p, hsa-miR-125a-5p, hsa-miR-126-3p, hsa-miR-126-5p, hsa-miR-1277-5p, hsa-miR-1293, hsa-miR-133a-3p, hsa-miR-134-5p, hsa-miR-140-5p, hsa-miR-141-5p, hsa-miR-145-5p, hsa-miR-147a, hsa-miR-148a-3p, hsa-miR-150-5p, hsa-miR-152-3p, hsa-miR-15a-5p,
hsa-miR-15b-5p, hsa-miR-16-1-3p, hsa-miR-16-5p, hsa-miR-17-5p, hsa-miR-181a-5p, hsa-miR-185-5p, hsa-miR-186-5p, hsa-miR-195-5p, hsa-miR-199a-3p, hsa-miR-199a-5p, hsa-miR-200b-3p, hsa-miR-200c-3p, hsa-miR-203a-3p, hsa-miR-205-3p, hsa-miR-205-5p, hsa-miR-206, hsa-miR-20a-5p, hsa-miR-20b-5p, hsa-miR-21-5p, hsa-miR-218-5p, hsa-miR-26a-5p, hsa-miR-296-5p, hsa-miR-297, hsa-miR-299-3p, hsa-miR-29a-3p,
hsa-miR-29b-3p, hsa-miR-29c-3p, hsa-miR-302d-3p, hsa-miR-3126-5p, hsa-miR-3163, hsa-miR-320a-3p, hsa-miR-329-3p, hsa-miR-330-3p, hsa-miR-335-5p, hsa-miR-338-3p, hsa-miR-338-5p, hsa-miR-34a-5p, hsa-miR-34b-3p, hsa-miR-361-5p, hsa-miR-362-3p, hsa-miR-363-5p, hsa-miR-3646, hsa-miR-3662, hsa-miR-369-3p, hsa-miR-372-3p, hsa-miR-373-3p, hsa-miR-374a-5p, hsa-miR-374b-3p, hsa-miR-374b-5p, hsa-miR-378a-3p,
hsa-miR-383-5p, hsa-miR-3924, hsa-miR-3941, hsa-miR-410-3p, hsa-miR-423-3p, hsa-miR-424-5p, hsa-miR-4263, hsa-miR-429, hsa-miR-4483, hsa-miR-4497, hsa-miR-451b, hsa-miR-4524a-5p, hsa-miR-4524b-5p, hsa-miR-4719, hsa-miR-4735-5p, hsa-miR-4789-5p, hsa-miR-495-3p, hsa-miR-497-5p, hsa-miR-503-5p, hsa-miR-504-5p, hsa-miR-5193, hsa-miR-520g-3p, hsa-miR-520h, hsa-miR-567, hsa-miR-568,
hsa-miR-5682, hsa-miR-5688, hsa-miR-5692a, hsa-miR-5692b, hsa-miR-5692c, hsa-miR-5694, hsa-miR-576-5p, hsa-miR-598-5p, hsa-miR-603, hsa-miR-646, hsa-miR-660-3p, hsa-miR-670-5p, hsa-miR-6745, hsa-miR-6748-5p, hsa-miR-6756-5p, hsa-miR-6759-5p, hsa-miR-6766-5p, hsa-miR-6769a-5p, hsa-miR-6769b-5p, hsa-miR-6793-5p, hsa-miR-6838-5p, hsa-miR-6870-3p, hsa-miR-6871-3p, hsa-miR-6873-5p, hsa-miR-6875-5p,
hsa-miR-7-1-3p, hsa-miR-7-2-3p, hsa-miR-718, hsa-miR-8485, hsa-miR-9-5p, hsa-miR-93-5p, hsa-miR-942-3p, hsa-miR-95-5p
